# platelet-derived growth factor receptor-alpha signaling pathway

Organism: Macaca mulatta
Source: Gene Ontology annotations
Aspect: biological process
Evidence codes: IEA electronic annotation

The series of molecular signals initiated a ligand binding to an alpha-type platelet-derived growth factor receptor (PDGFalpha) on the surface of a target cell, and ending with the regulation of a downstream cellular process, e.g. transcription.

Genes annotated directly (1):
- PDGFRA (platelet derived growth factor receptor alpha): involved in, IEA

Identifier: GO:0035790
Synonyms: alphaPDGF receptor signaling pathway; PDGF receptor-alpha signaling pathway; platelet-derived growth factor receptor-alpha signalling pathway
Parent terms: is a platelet-derived growth factor receptor signaling pathway
